TCONS_00004099
Homo sapiens, LncTarD

Positively regulated targets (1):
- PTPRF (protein tyrosine phosphatase receptor type F): Glioma, ceRNA(miR-TCONS_00004099), cell proliferation(+);cell metastasis(+);apoptosis process(-); PMID 34277823
